Organism: Bos taurus
Source: Gene Ontology annotations
Aspect: molecular function
Evidence codes: IBA biological aspect of ancestor; IEA electronic annotation; IMP mutant phenotype; ISS sequence or structural similarity

Genes annotated directly (3):
- HTR1A (5-hydroxytryptamine receptor 1A): enables, IBA
- SLC6A4 (solute carrier family 6 member 4): enables, IMP PMID:10407194; ISS; IBA; IEA
- TAAR8 (trace amine associated receptor 8): enables, IBA

Genes annotated directly: enables, IEA (7):
HTR1B, HTR1D, HTR1E, HTR1F, HTR2A, HTR2B, HTR3A

GO term: serotonin binding
Binding to serotonin (5-hydroxytryptamine), a monoamine neurotransmitter occurring in the peripheral and central nervous systems, also having hormonal properties.
Identifier: GO:0051378
Synonyms: 5-hydroxytryptamine binding
Parent terms: is a cation binding; is a amine binding; is a heterocyclic compound binding
